GO term: positive regulation of cardiac muscle myoblast proliferation
Species: Rattus norvegicus
Database: Gene Ontology annotations
Description: Any process that activates or increases the frequency, rate or extent of cardiac muscle myoblast proliferation.
Identifier: GO:0110024
Parent terms: is a regulation of cardiac muscle myoblast proliferation; is a positive regulation of myoblast proliferation
Regulates: positively regulates cardiac muscle myoblast proliferation
Aspect: biological process
Evidence codes: IEA electronic annotation; ISO sequence orthology

Genes annotated directly (3):
- Gata6 (GATA binding protein 6): involved in, ISO
- Atf2 (activating transcription factor 2): involved in, ISO
- Meis2 (Meis homeobox 2): involved in, IEA; ISO
